Organism: Homo sapiens
Source: Enrichr library Rummagene signatures
Set type: gene sets mined from supplementary tables of open-access papers
Resource: https://rummagene.com/

Labelled down (27):
DDIAS EDN1 EEF1E1 ESR1 GNA12 HAND1 HGF IKZF1 MUC13 NLRP3 NOTCH1 NR3C2 OGA PCGF2 PGR PPP1R9B PTP4A1 RAD23A REV3L RGL1 RPL23 RPL24 TGFB1 THG1L TRIM39
UCP1 WNT1

Set: PMC5596332-mmc3.xlsx-J BP-Down-Unnamed 0
Study: PMC5596332
